# integrin alphaE-beta7 complex

Organism: Macaca mulatta
Source: Gene Ontology annotations
Aspect: cellular component
Evidence codes: IEA electronic annotation

An integrin complex that comprises one alphaE subunit and one beta7 subunit.

Genes annotated directly (2):
- ITGB7 (integrin subunit beta 7): part of, IEA
- NCBP3 (nuclear cap binding subunit 3): part of, IEA

Identifier: GO:0034691
Parent terms: is a integrin complex
